HP_APLASIA_HYPOPLASIA_OF_THE_OPTIC_NERVE
Homo sapiens, MSigDB 2026.2.Hs, Human Phenotype Ontology

Aplasia/Hypoplasia of the optic nerve

Exact source: HP:0008058

Members (145):
FDXR, SPOP, OTUD5, ROBO1, KNSTRN, COL25A1, FGFR1, KCNK4, BCL11A, EIF4A2, TRIT1, DDHD2, FDFT1, PRPS1, FOXC1, GLI2, PTF1A, WSB2, B3GALNT2, CHASERR, FANCB, ERF, FAAP100, MAP2K2, YME1L1,
FANCI, HNRNPK, SRD5A3, GABBR1, CCT3, EXOC2, INPP4A, ALDH1A2, TBC1D32, KIF14, RFX7, PIK3CD, SNF8, RSPO2, SOX3, FKRP, GRIA4, HMBS, SON, WDR11, EEFSEC, WNT3, LARGE1, PLXNA1, TUBA1A,
TRIM44, TBX4, ZFX, RNF113A, GNPAT, NFIX, POGZ, GATAD2B, PTPN23, SALL4, POMT1, PROP1, POLR3A, ZSWIM6, MAFB, POMGNT1, MED16, ATAD3A, AASS, XPO1, PTBP1, CACNA1C, MAB21L1, TUBB2B, HNRNPU,
PAX6, MBTPS2, PROKR2, CASK, MED12, GLYCTK, POU1F1, LHX3, CEP85L, RBSN, STAG2, CENPF, OTX2, MEF2C, SIX6, TUBA8, ARSL, KIF21A, PUF60, GDF3, IFT74, GPR161, CRPPA, KDM6A, CHN1,
KMT2D, PPP1CB, FKTN, RNF135, ZPR1, ARMC9, MACF1, PPP2R1A, ALDH1A3, PHOX2A, GDF6, POMK, DNMT3A, NR2F1, ASNS, FZD5, RECQL4, LHX4, FOXA2, TUBB3, SOX2, CDC42BPB, ARNT2, SCN8A, CDON,
ANKRD11, NEFL, DOT1L, REL, RERE, SNAP29, RNU4-2, EPG5, RRAGC, LAMB2, RTTN, HESX1, SETD2, WT1, MAU2, NDE1, ZIC1, APC, POMT2, GMPPB
